# myoblast migration involved in skeletal muscle regeneration (GO:0014839)

Organism: Homo sapiens
Source: miEAA, GO Annotations indirect mature

microRNAs (80):
hsa-miR-1207-3p, hsa-miR-1257, hsa-miR-1266-5p, hsa-miR-128-3p, hsa-miR-1297, hsa-miR-1306-5p, hsa-miR-144-3p, hsa-miR-147a, hsa-miR-150-5p, hsa-miR-16-1-3p, hsa-miR-196a-5p, hsa-miR-1976, hsa-miR-208b-5p, hsa-miR-2117, hsa-miR-216a-3p, hsa-miR-221-3p, hsa-miR-224-5p, hsa-miR-26a-5p, hsa-miR-26b-5p, hsa-miR-27a-3p, hsa-miR-27b-3p, hsa-miR-298, hsa-miR-30a-5p, hsa-miR-30b-5p, hsa-miR-30c-5p,
hsa-miR-30d-5p, hsa-miR-30e-5p, hsa-miR-3140-5p, hsa-miR-3158-5p, hsa-miR-331-3p, hsa-miR-335-5p, hsa-miR-339-3p, hsa-miR-3613-3p, hsa-miR-3658, hsa-miR-3662, hsa-miR-3664-3p, hsa-miR-3681-3p, hsa-miR-3910, hsa-miR-4255, hsa-miR-4273, hsa-miR-4279, hsa-miR-4465, hsa-miR-4477a, hsa-miR-4518, hsa-miR-4535, hsa-miR-4694-3p, hsa-miR-4722-3p, hsa-miR-492, hsa-miR-5089-5p, hsa-miR-513a-5p,
hsa-miR-545-5p, hsa-miR-548ag, hsa-miR-548ai, hsa-miR-548ba, hsa-miR-568, hsa-miR-570-5p, hsa-miR-595, hsa-miR-605-3p, hsa-miR-6134, hsa-miR-619-5p, hsa-miR-646, hsa-miR-6506-5p, hsa-miR-6513-3p, hsa-miR-659-5p, hsa-miR-6727-3p, hsa-miR-6747-3p, hsa-miR-6778-3p, hsa-miR-6793-3p, hsa-miR-6809-5p, hsa-miR-6814-5p, hsa-miR-6818-5p, hsa-miR-6823-5p, hsa-miR-6825-3p, hsa-miR-6861-3p, hsa-miR-6882-5p,
hsa-miR-7-1-3p, hsa-miR-7-2-3p, hsa-miR-7156-5p, hsa-miR-7854-3p, hsa-miR-8062
